microRNA set: glomerulus morphogenesis (GO:0072102)
Species: Mus musculus
Database: miEAA, GO Annotations indirect mature

microRNAs (20):
mmu-miR-24-3p, mmu-miR-495-3p, mmu-miR-23a-3p, mmu-miR-17-5p, mmu-miR-327, mmu-miR-375-3p, mmu-miR-106b-5p, mmu-miR-5101, mmu-miR-93-5p, mmu-miR-149-5p, mmu-miR-20b-5p, mmu-miR-20a-5p, mmu-miR-27b-3p, mmu-miR-223-3p, mmu-miR-1192, mmu-miR-106a-5p, mmu-miR-26a-5p, mmu-miR-340-5p, mmu-miR-34b-5p, mmu-miR-124-3p
